# hypotrichosis 13

Organism: Rattus norvegicus
Source: Rat Genome Database disease ontology annotations
Evidence codes: ISO sequence orthology; ISS sequence or structural similarity

A hypotrichosis that has material basis in a autosomal dominant mutation of the KRT71 gene on chromosome 12q13.13.

Genes annotated directly (1):
- Krt71 (keratin 71): ISO from OMIM; ISO from ClinVar PMID:25741868; ISS from MouseDO

Identifier: DOID:0110710
Synonyms: HYPT13
Parent terms: is a autosomal dominant disease; is a hypotrichosis
